# PD227172

Organism: Homo sapiens
Source: Probes & Drugs

Targets (7):
- ALDH1A1 (aldehyde dehydrogenase 1 family member A1): biochemical pActivity 4.5
- HPGD (15-hydroxyprostaglandin dehydrogenase): biochemical pActivity 4.55
- MAPT (microtubule associated protein tau): biochemical pActivity 4.4
- RAB9A (RAB9A, member RAS oncogene family): biochemical pActivity 5.45
- SMN1 (survival of motor neuron 1, telomeric): biochemical pActivity 8.15
- TGR: biochemical pActivity 4.4
- TSHR (thyroid stimulating hormone receptor): biochemical pActivity 4.9
